GO term: glutathione-disulfide reductase (NADPH) activity
Species: Mus musculus
Database: Gene Ontology annotations
Description: Catalysis of the reaction: 2 glutathione + NADP+ = glutathione disulfide + NADPH + H+.
Identifier: GO:0004362
Synonyms: glutathione reductase activity; glutathione-disulfide reductase (NADP) activity; glutathione-disulfide reductase activity; glutathione-disulphide reductase activity
Parent terms: is a glutathione disulfide oxidoreductase activity; is a antioxidant activity; is a oxidoreductase activity, acting on a sulfur group of donors, NAD(P) as acceptor
Aspect: molecular function
Evidence codes: IBA biological aspect of ancestor; IDA direct assay; IEA electronic annotation; ISO sequence orthology; ISS sequence or structural similarity

Genes annotated directly (1):
- Gsr (glutathione reductase): enables, IDA PMID:1235912; IDA PMID:204065; IDA (occurs in metanephros) PMID:2139228; IDA PMID:7323947; 5 more
